Alpha-B crystallin-related late-onset myopathy
Homo sapiens, Orphanet rare diseases and associated genes

A rare, genetic, alpha-crystallinopathy disease characterized by adult-onset myofibrillar myopathy, variably associated with cardiomyopathy and/or posterior polar cataracts. Patients typically present progressive proximal and distal muscle weakness and wasting of lower and upper limbs, often with velopharyngeal involvement including dysphagia, dysphonia and ventilatory insufficiency. Electromyography shows myopathic features and muscle biopsy reveals myofibrillar myopathy changes.

Identifier: ORPHA:399058
Parent terms: is a Syndrome associated with hypertrophic cardiomyopathy; is a Autosomal dominant distal myopathy; is a Alpha-crystallinopathy

Associated genes (1):
- CRYAB (crystallin alpha B): disease-causing germline mutation(s), PMID:20171888
